# glycerolipid metabolic process

Organism: Homo sapiens
Source: miEAA, miRPathDB GO Biological process mature

microRNAs (15):
hsa-miR-101-3p hsa-miR-126-3p hsa-miR-130a-3p hsa-miR-132-3p hsa-miR-148b-3p hsa-miR-152-3p hsa-miR-155-5p hsa-miR-199a-5p hsa-miR-19a-3p hsa-miR-203a-3p hsa-miR-205-5p hsa-miR-21-5p hsa-miR-22-3p hsa-miR-23b-3p hsa-miR-451a
